# Formation of ATP by chemiosmotic coupling

Organism: Homo sapiens
Source: miEAA, miRPathDB Reactome mature

microRNAs (3):
hsa-miR-200c-3p, hsa-miR-3146, hsa-miR-744-5p
